HNK-1 sulfotransferase activity (GO:0016232)
Homo sapiens, miEAA, GO Annotations indirect mature

microRNAs (1):
- hsa-miR-143-3p
